# TG(18:3(9Z,12Z,15Z)/16:1(9Z)/22:6(4Z,7Z,10Z,13Z,16Z,19Z))

Organism: Homo sapiens
Source: Harmonizome dataset HMDB Metabolites of Enzymes
Set type: metabolite
Association: protein-metabolite associations by manual literature curation
Measurement: association by literature curation

Genes (34):
CPT1B MGLL PLB1 PNLIPRP1 LIPF APOA4 CPT2 APOB LIPE CETP LPL CD36 MTTP LIPA PNLIPRP2 CES1 SLC27A1 MOGAT1 APOA5 APOE MOGAT2 APOC3 PNLIP LIPG CEL
P4HB PNPLA4 LIPC PNPLA3 MOGAT3 CPT1A DGAT1 APOA1 DGAT2

Link: http://www.hmdb.ca/metabolites/HMDB55209
